Organism: Homo sapiens
Source: GenCC gene-disease validity submissions

Genes (1):
- PERCC1 (proline and glutamate rich with coiled coil 1): supportive (autosomal recessive, Orphanet) PMID:36076104 PMID:38710080

Disease: diarrhea 11, malabsorptive, congenital
Identifier: MONDO:0032857
